Disease: lipid storage disease
Species: Caenorhabditis elegans
Database: Alliance of Genome Resources disease annotations
Description: A lysosomal storage disease that involves the accumulation of harmful amounts of lipids (fats) in some of the body's cells and tissues.
Identifier: DOID:9455
Synonyms: inborn lipid storage disorder; lipidoses; Lipidosis; lipoidosis; lipoid storage diseas; steatosis
Parent terms: is a lipid metabolism disorder; is a lysosomal storage disease
Child terms with annotated genes: Farber lipogranulomatosis (2); Chanarin-Dorfman syndrome (4); lysosomal acid lipase deficiency (8); mucolipidosis (3); Siddiqi syndrome (1); Sjogren-Larsson syndrome (4); neuronal ceroid lipofuscinosis (36); sphingolipidosis (33); xanthomatosis (2); steatotic liver disease (265)
Further genes annotated only to more specific terms: 339
Evidence codes: IEA electronic annotation

Associated genes (2):
- arv-1 (Protein ARV): implicated via orthology, IEA based on ARV1 (Sce)
- sbp-1 (Processed sterol regulatory element binding protein sbp-1): marker via orthology, IEA based on Srebf1 (Rno), Srebf2 (Rno)
